Organism: Rattus norvegicus
Source: miEAA, GO Annotations indirect mature

microRNAs (14):
- rno-miR-138-5p
- rno-miR-140-5p
- rno-miR-200a-3p
- rno-miR-203a-3p
- rno-miR-214-3p
- rno-miR-221-3p
- rno-miR-222-3p
- rno-miR-223-3p
- rno-miR-34a-5p
- rno-miR-378a-3p
- rno-miR-378a-5p
- rno-miR-494-3p
- rno-miR-93-5p
- rno-miR-9a-5p

microRNA set: cellular response to antibiotic (GO:0071236)
